lens disease
Mus musculus, Rat Genome Database disease ontology annotations

An eye disease that affects the lens of the eye, which is the transparent disc that focuses light to the photosensors in the back of the eye.

Identifier: DOID:110
Synonyms: lens diseases
Parent terms: is a eye disease
Child terms with annotated genes: lens subluxation (10); cataract (238); Aphakia (3)
Evidence codes: IAGP association of genotype and phenotype; ISO sequence orthology

Genes annotated directly (3):
- Adamtsl4 (ADAMTS-like 4): IAGP from MouseDO
- C1qtnf5 (C1q and tumor necrosis factor related protein 5): ISO from CTD PMID:16123441
- Siah2 (siah E3 ubiquitin protein ligase 2): ISO from CTD PMID:24282676

Further genes annotated to more specific terms (247):
Abhd12, Acvr1, Adam10, Adamts17, Aff4, Agk, Akr1b1, Aldh18a1, Aldh3a1, Alms1, Ankrd11, Anxa1, Arhgap35, Arhgap5, Arl2, Arv1, Asph, Atad3a, Atm, Atp2b1, B2m, Bcor, Bfsp1, Bfsp2, Brca2,
Cacna1s, Casp3, Casp9, Cat, Cav1, Cbs, Cck, Ccl11, Cdkn1b, Chd7, Chmp4b, Chrna3, Clock, Clpb, Col11a1, Col18a1, Col1a2, Col2a1, Col4a1, Col5a1, Copb1, Cryaa, Cryab, Cryba1, Cryba2,
Cryba4, Crybb1, Crybb2, Crybb3, Cryga, Crygb, Crygc, Crygd, Cryge, Crygf, Crygs, Ctdp1, Cth, Cyp27b1, Ddx3x, Dkc1, Dmd, Dnase2b, Dnmbp, Dync1h1, Eif2a, Elovl4, Elp4, Ep300, Epg5,
Epha2, Epm2a, Ercc1, Ercc2, Ercc6, Esr1, Eya1, Fam177a, Far1, Fas, Fat4, Fbn1, Fdft1, Fdxr, Fezf2, Fgf2, Fgfr1, Foxe3, Ftl1, Fto, Fyco1, G6pdx, Galk1, Galt, Gata6,
Gbf1, Gclc, Gcnt2, Gemin4, Gfap, Gfer, Ghr, Gja3, Gja8, Gls, Gpx1, Gsr, Gstm1, Gstp1, Gstt1, Hdlbp, Hpcal1, Hsf4, Hspa1b, Hspg2, Hycc1, Iars2, Ifng, Igsf10, Il18,
Ildr1, Inpp5k, Ints1, Itm2b, Jam3, Kcna4, Kif11, Kif1a, Klb, Klhl15, Kras, Lemd2, Lig3, Lim2, Lrp2, Lss, Ltbp2, Maf, Map2k1, Med27, Mip, Mir184, Mir204, Mir221, Mmaa,
Mmachc, Mmp3, Morc2a, Msmo1, mt-Ts2, Mt2, Mthfr, Mvk, Myh9, Nacc1, Nat2, Ndrg2, Nfe2l2, Nfia, Nhlrc1, Nhs, Nlrp3, Nmnat1, Nol3, Notch1, Nr3c1, Ntrk1, Nup188, Ocrl, Ogg1,
Opa3, P3h2, Pank4, Pax6, Pex11b, Pex7, Pik3c2a, Pitx2, Pitx3, Pon1, Por, Prps1, Psmc3, Ptch1, Pten, Rab18, Rab3gap1, Rab3gap2, Rag1, Rdh11, Rho, Rhoa, Ryr1, Sars2, Scaper,
Sil1, Sipa1l3, Sirt1, Six6, Slc16a12, Slc19a2, Slc2a1, Slc2a3, Slc33a1, Slc35a2, Slc39a13, Slc4a4, Slc7a8, Slc9a1, Smad4, Snrnp200, Sod1, Sod2, Sord, Sos1, Srd5a3, Stag3, Supt7l, Syn1, Taldo1,
Tbc1d20, Tdrd7, Tfap2a, Tgfbi, Tkfc, Trp53, Trpm3, Trpv4, Tubb3, Ube3b, Unc45b, Vim, Vldlr, Vps13b, Vps4a, Vsx2, Wfs1, Wrn, Wt1, Xdh, Xrcc1, Xylt2
